Organism: Homo sapiens
Source: DisGeNET, all sources
Class: Congenital Abnormality

Score 0.3 or more (8):
FSHR NR5A1 BMP15 PSMC3IP NUP107 SPIDR MRPS22 POLR3H

Score 0.1 to 0.3 (1):
FANCL

Score below 0.1, mostly text-mined (1):
- SF1 (splicing factor 1)

Disease: Gonadal Dysgenesis, 46,XX
UMLS: C0949595
